PRDM14
Homo sapiens, Harmonizome dataset Pathway Commons Protein-Protein Interactions

PR domain containing 14. This gene encodes a member of the PRDI-BF1 and RIZ homology domain containing (PRDM) family of transcriptional regulators. The encoded protein may possess histone methyltransferase activity and plays a critical role in cell pluripotency by suppressing the expression of differentiation marker genes. Expression of this gene may play a role in breast cancer. [provided by RefSeq, Dec 2011] (NCBI Entrez Gene Database, 63978)

Link: http://www.ncbi.nlm.nih.gov/gene/63978
Set type: interacting protein
Association: protein-protein associations from low-throughput or high-throughput protein-protein interaction data
Measurement: association by data aggregation

Genes (7):
- ATPAF2 (ATP synthase mitochondrial F1 complex assembly factor 2)
- CBFA2T2 (CBFA2/RUNX1 partner transcriptional co-repressor 2)
- DGCR6 (DiGeorge syndrome critical region gene 6)
- HEXIM2 (HEXIM P-TEFb complex subunit 2)
- ID3 (inhibitor of DNA binding 3)
- PRKAB2 (protein kinase AMP-activated non-catalytic subunit beta 2)
- RUNX1T1 (RUNX1 partner transcriptional co-repressor 1)
